# vesicle-mediated cholesterol transport

Organism: Bos taurus
Source: Gene Ontology annotations
Aspect: biological process
Evidence codes: IEA electronic annotation

The directed movement of cholesterol, cholest-5-en-3-beta-ol, or cholesterol-containing compounds, by membrane-bounded vesicles.

Genes annotated directly: involved in, IEA (5):
PIP4K2A, VPS51, VPS52, VPS53, VPS54

Further genes annotated to more specific terms (2):
ARL8B, TPCN2

Identifier: GO:0090119
Parent terms: is a vesicle-mediated transport; is a cytosolic transport; is a intracellular cholesterol transport
Child terms with annotated genes: endosome to lysosome transport of low-density lipoprotein particle (2)
